GO term: camera-type eye development
Species: Xenopus tropicalis
Database: Gene Ontology annotations
Description: The process whose specific outcome is the progression of the camera-type eye over time, from its formation to the mature structure. The camera-type eye is an organ of sight that receives light through an aperture and focuses it through a lens, projecting it on a photoreceptor field.
Identifier: GO:0043010
Parent terms: is a eye development
Child terms with annotated genes: lens development in camera-type eye (77); embryonic camera-type eye development (1); camera-type eye morphogenesis (16); retina development in camera-type eye (21); cornea development in camera-type eye (1)
Aspect: biological process
Evidence codes: IBA biological aspect of ancestor; IEA electronic annotation; IEP expression pattern; IMP mutant phenotype

Genes annotated directly (6):
- lama1 (laminin subunit alpha 1): involved in, IBA
- cep290 (centrosomal protein 290): involved in, IBA
- pax6 (paired box 6): acts upstream of or within, IEA
- bcor (BCL6 corepressor): acts upstream of or within, IMP PMID:17517692
- neurod4 (neuronal differentiation 4): involved in, IBA
- shroom2 (shroom family member 2): acts upstream of or within, IEP PMID:16987870

Further genes annotated to more specific terms (101):
- sox12 (SRY-box 12)
- crygdl.43 (crystallin gamma D like gene 43)
- cryba1.2 (crystallin beta A1 gene 2)
- crygdl.40 (crystallin gamma D like gene 40)
- rpgrip1l (RPGRIP1-like)
- crygn (crystallin gamma N)
- rd3 (retinal degeneration 3, GUCY2D regulator)
- ift122 (intraflagellar transport 122)
- saxo6 (stabilizer of axonemal microtubules 6)
- cryba1 (crystallin beta A1)
- LOC101730653
- cryba4 (crystallin beta A4)
- cryga (crystallin gamma a gene 1)
- crygdl.25 (crystallin gamma D like gene 25)
- crygdl.48 (crystallin gamma D like gene 48)
- LOC100492272 (gamma-crystallin-4-like)
- crybb2 (crystallin beta B2)
- crygdl.11 (crystallin gamma D like gene 11)
- crygdl.28 (crystallin gamma D like gene 28)
- crygdl.27 (crystallin gamma D like gene 27)
- crygdl.2 (crystallin gamma D like gene 2)
- crygdl.22 (crystallin gamma D like gene 22)
- cldn19 (claudin 19)
- sox4 (SRY-box 4)
- pde6b (phosphodiesterase 6B)
- LOC100490478 (gamma-crystallin-4)
- crygdl.16 (crystallin gamma D like gene 16)
- rpgrip1 (RPGR interacting protein 1)
- crygdl.4 (crystallin gamma D like gene 4)
- crygdl.14 (crystallin gamma D like gene 14)
- unc45b (unc-45 myosin chaperone B)
- prox1 (prospero homeobox 1)
- crygdl.5 (crystallin gamma D like gene 5)
- crygdl.35 (crystallin gamma D like gene 35)
- crygdl.30 (crystallin gamma D like gene 30)
- angptl7 (angiopoietin like 7)
- phactr4 (phosphatase and actin regulator 4)
- prom1 (prominin 1)
- LOC101731166 (gamma-crystallin-4)
- cryga.4 (crystallin gamma a gene 4)
- crygdl.12 (crystallin gamma D like gene 12)
- crybg3 (crystallin beta-gamma domain containing 3)
- cryba2 (crystallin beta A2)
- crygdl (crystallin gamma D like gene 1)
- nhs (NHS actin remodeling regulator)
- crygdl.33 (crystallin gamma D like gene 33)
- pde6a (phosphodiesterase 6A)
- xirp1 (xin actin binding repeat containing 1)
- crygdl.13 (crystallin gamma D like gene 13)
- crygdl.15 (crystallin gamma D like gene 15)
- cryga.7 (crystallin gamma a gene 7)
- LOC101731848 (gamma-crystallin-4)
- LOC116406474 (gamma-crystallin-1-like)
- crygdl.17 (crystallin gamma D like gene 17)
- cryaa (crystallin alpha A)
- bfsp1 (beaded filament structural protein 1)
- hes4 (hes family bHLH transcription factor 4)
- ush1c (USH1 protein network component harmonin)
- LOC116412113
- crygdl.32 (crystallin gamma D like gene 32)
- crygdl.29 (crystallin gamma D like gene 29)
- cnga3 (cyclic nucleotide gated channel alpha 3)
- LOC100490813 (gamma-crystallin-4)
- crygdl.37 (crystallin gamma D like gene 37)
- LOC108644466 (gamma-crystallin-4)
- reep6 (receptor accessory protein 6)
- LOC116412008 (gamma-crystallin-1-like)
- sox11 (SRY-box 11)
- fzd4 (frizzled class receptor 4)
- rs1 (retinoschisin 1)
- crygbl.2 (crystallin gamma B like gene 2)
- crygdl.9 (crystallin gamma D like gene 9)
- LOC116412118 (gamma-crystallin-1-like)
- crygdl.7 (crystallin gamma D like gene 7)
- crybb1 (crystallin beta B1)
- rp1l1 (retinitis pigmentosa 1 like 1)
- crygdl.31 (crystallin gamma D like gene 31)
- crygdl.45 (crystallin gamma D like gene 45)
- crygdl2.2 (crystallin gamma D like 2 gene 2)
- crygdl.44 (crystallin gamma D like gene 44)
- cryga.5 (crystallin gamma a gene 5)
- crygdl.19 (crystallin gamma D like gene 19)
- LOC116412119 (gamma-crystallin-1-like)
- LOC116406504 (gamma-crystallin-1-like)
- tdrd7 (tudor domain containing 7)
- LOC101731560 (gamma-crystallin-4)
- dcx (doublecortin)
- LOC116406455 (gamma-crystallin-1-like)
- crygdl.23 (crystallin gamma D like gene 23)
- cryga.3 (crystallin gamma a gene 3)
- crygdl.24 (crystallin gamma D like gene 24)
- cryga.2 (crystallin gamma a gene 2)
- LOC100490987 (gamma-crystallin-4)
- atoh7 (atonal bHLH transcription factor 7)
- LOC101731459 (gamma-crystallin-4)
- rdh13 (retinol dehydrogenase 13 (all-trans/9-cis))
- LOC100490647 (gamma-crystallin-4)
- pax6l (paired box 6 like)
- cryga.6 (crystallin gamma a gene 6)
- crybb3 (crystallin beta B3)
- LOC116412112 (gamma-crystallin-1-like)
